GO0005234 extracellular glutamate gated ion channel activity
Mus musculus, miEAA, miRWalk GO mature

microRNAs (17):
mmu-let-7b-5p, mmu-miR-301b-3p, mmu-miR-136-5p, mmu-miR-149-5p, mmu-miR-758-3p, mmu-miR-26a-5p, mmu-miR-34b-5p, mmu-miR-9-5p, mmu-miR-15a-5p, mmu-miR-30e-5p, mmu-miR-181a-5p, mmu-miR-324-3p, mmu-miR-7b-5p, mmu-miR-340-5p, mmu-miR-223-3p, mmu-miR-24-3p, mmu-miR-425-5p
